Autoimmune necrotizing myopathy
Homo sapiens, DisGeNET, all sources

UMLS: C3267047
Class: Disease or Syndrome

Score below 0.1, mostly text-mined (11):
HMGCR, GTF2H1, IFN1@, SQSTM1, KHDRBS1, MORC3, NUP62, DCTN4, WDR11, MAP1LC3B, PCSK9
